Organism: Homo sapiens
Source: Orphanet rare diseases and associated genes

Associated genes (1):
- ATP6V0A2 (ATPase H+ transporting V0 subunit a2): disease-causing germline mutation(s) (loss of function), PMID:18157129

Disease: Wrinkly skin syndrome
Wrinkly skin syndrome (WSS) is characterized by wrinkling of the skin of the dorsum of the hands and feet, an increased number of palmar and plantar creases, wrinkled abdominal skin, multiple skeletal abnormalities (joint laxity and congenital hip dislocation), late closing of the anterior fontanel, microcephaly, pre- and postnatal growth retardation, developmental delay and facial dysmorphism (a broad nasal bridge, downslanting palpebral fissures and hypertelorism).
Identifier: ORPHA:2834
Parent terms: is a Autosomal recessive cutis laxa type 2A
